# Enterocytes, Enteroid

Organism: Mus musculus
Source: singleCellBase
Tissue: Enteroid

Markers, PMID 31756561 (4):
Apoa1, Apoa4, Mttp, Sis

Papers: Enteroendocrine Progenitor Cell_Enriched miR-7 Regulates Intestinal Epithelial Proliferation in an Xiap-Dependent Manner
